Phenotype: stress resistance: increased (zinc dichloride) (part 2 of 2)
Species: Saccharomyces cerevisiae S288C
Database: Saccharomyces Genome Database phenotype annotations
Parent terms: is a stress resistance: increased

Genes whose perturbation gives this phenotype, continued:
- NFU1: null, homozygous diploid, competitive growth, zinc deficiency PMID:22685415
- NOP12 (rRNA-processing protein NOP12): null, homozygous diploid, competitive growth, zinc deficiency PMID:22685415
- NPT1: null, homozygous diploid, competitive growth, zinc deficiency PMID:22685415
- NSR1: null, homozygous diploid, competitive growth, zinc deficiency (increased tolerance to low zinc) PMID:22685415
- NST1: null, homozygous diploid, competitive growth, zinc deficiency PMID:22685415
- NUC1: null, homozygous diploid, competitive growth, zinc deficiency PMID:22685415
- OCT1: null, homozygous diploid, competitive growth, zinc deficiency PMID:22685415
- OPI7: null, homozygous diploid, competitive growth, zinc deficiency PMID:22685415
- OSH3: null, homozygous diploid, competitive growth, zinc deficiency PMID:22685415
- OXA1: null, homozygous diploid, competitive growth, zinc deficiency PMID:22685415
- PAT1: null, homozygous diploid, competitive growth, zinc deficiency PMID:22685415
- PCL7: null, homozygous diploid, competitive growth, zinc deficiency PMID:22685415
- PCP1: null, homozygous diploid, competitive growth, zinc deficiency PMID:22685415
- PDB1: null, homozygous diploid, competitive growth, zinc deficiency PMID:22685415
- PET112: null, homozygous diploid, competitive growth, zinc deficiency PMID:22685415
- PET117: null, homozygous diploid, competitive growth, zinc deficiency PMID:22685415
- PET122: null, homozygous diploid, competitive growth, zinc deficiency PMID:22685415
- PET130: null, homozygous diploid, competitive growth, zinc deficiency PMID:22685415
- PET191: null, homozygous diploid, competitive growth, zinc deficiency PMID:22685415
- PET8: null, homozygous diploid, competitive growth, zinc deficiency (increased tolerance to low zinc) PMID:22685415
- PEX32: null, homozygous diploid, competitive growth, zinc deficiency (increased tolerance to low zinc) PMID:22685415
- PFD1: null, homozygous diploid, competitive growth, zinc deficiency PMID:22685415
- PFK1: null, homozygous diploid, competitive growth, zinc deficiency (increased tolerance to low zinc) PMID:22685415
- PFK2: null, homozygous diploid, competitive growth, zinc deficiency (increased tolerance to low zinc) PMID:22685415
- PHO80: null, homozygous diploid, competitive growth, zinc deficiency PMID:22685415
- PHO86: null, homozygous diploid, competitive growth, zinc deficiency PMID:22685415
- PIF1: null, homozygous diploid, competitive growth, zinc deficiency (increased tolerance to low zinc) PMID:22685415
- PIH1: null, homozygous diploid, competitive growth, zinc deficiency PMID:22685415
- PKH2: null, homozygous diploid, competitive growth, zinc deficiency PMID:22685415
- PKR1: null, homozygous diploid, competitive growth, zinc deficiency PMID:22685415
- PMT2: null, homozygous diploid, competitive growth, zinc deficiency PMID:22685415
- POC4: null, homozygous diploid, competitive growth, zinc deficiency PMID:22685415
- POR1 (porin POR1): null, homozygous diploid, competitive growth, zinc deficiency PMID:22685415
- PPA2 (inorganic diphosphatase PPA2): null, homozygous diploid, competitive growth, zinc deficiency (increased tolerance to low zinc) PMID:22685415
- PPR1: null, homozygous diploid, competitive growth, zinc deficiency PMID:22685415
- PPT2: null, homozygous diploid, competitive growth, zinc deficiency PMID:22685415
- PRE9: null, homozygous diploid, competitive growth, zinc deficiency PMID:22685415
- PRK1: null, homozygous diploid, competitive growth, zinc deficiency PMID:22685415
- PRS3: null, homozygous diploid, competitive growth, zinc deficiency PMID:22685415
- PTK2: null, homozygous diploid, competitive growth, zinc deficiency PMID:22685415
- RAD16 (DNA repair protein RAD16): null, homozygous diploid, competitive growth, zinc deficiency PMID:22685415
- RAD54: null, homozygous diploid, competitive growth, zinc deficiency PMID:22685415
- RAI1: null, homozygous diploid, competitive growth, zinc deficiency (increased tolerance to low zinc) PMID:22685415
- RAM1: null, homozygous diploid, competitive growth, zinc deficiency PMID:22685415
- RCI37: null, homozygous diploid, competitive growth, zinc deficiency PMID:22685415
- RCO1: null, homozygous diploid, competitive growth, zinc deficiency PMID:22685415
- RCY1: null, homozygous diploid, competitive growth, zinc deficiency (increased tolerance to low zinc) PMID:22685415
- REF2: null, homozygous diploid, competitive growth, zinc deficiency PMID:22685415
- REI1: null, homozygous diploid, competitive growth, zinc deficiency PMID:22685415
- RIM1: null, homozygous diploid, competitive growth, zinc deficiency PMID:22685415
- RIM101: null, homozygous diploid, competitive growth, zinc deficiency PMID:22685415
- RIM13 (Rim13p): null, homozygous diploid, competitive growth, zinc deficiency PMID:22685415
- RIM20: null, homozygous diploid, competitive growth, zinc deficiency PMID:22685415
- RIM21: null, homozygous diploid, competitive growth, zinc deficiency PMID:22685415
- RIM9: null, homozygous diploid, competitive growth, zinc deficiency PMID:22685415
- RLF2: null, homozygous diploid, competitive growth, zinc deficiency PMID:22685415
- RLM1: null, homozygous diploid, competitive growth, zinc deficiency PMID:22685415
- RML2: null, homozygous diploid, competitive growth, zinc deficiency (increased tolerance to low zinc) PMID:22685415
- ROY1: null, homozygous diploid, competitive growth, zinc deficiency PMID:22685415
- RPA49: null, homozygous diploid, competitive growth, zinc deficiency PMID:22685415
- RPE1: null, homozygous diploid, competitive growth, zinc deficiency PMID:22685415
- RPL12A: null, homozygous diploid, competitive growth, zinc deficiency PMID:22685415
- RPL13A: null, homozygous diploid, competitive growth, zinc deficiency PMID:22685415
- RPL13B: null, homozygous diploid, competitive growth, zinc deficiency PMID:22685415
- RPL16A: null, homozygous diploid, competitive growth, zinc deficiency PMID:22685415
- RPL16B: null, homozygous diploid, competitive growth, zinc deficiency PMID:22685415
- RPL1B: null, homozygous diploid, competitive growth, zinc deficiency PMID:22685415
- RPL22A: null, homozygous diploid, competitive growth, zinc deficiency PMID:22685415
- RPL24A: null, homozygous diploid, competitive growth, zinc deficiency PMID:22685415
- RPL27A: null, homozygous diploid, competitive growth, zinc deficiency (increased tolerance to low zinc) PMID:22685415
- RPL2B: null, homozygous diploid, competitive growth, zinc deficiency (increased tolerance to low zinc) PMID:22685415
- RPL35B (60S ribosomal protein uL29 RPL35B): null, homozygous diploid, competitive growth, zinc deficiency PMID:22685415
- RPL37A: null, homozygous diploid, competitive growth, zinc deficiency PMID:22685415
- RPL6A: null, homozygous diploid, competitive growth, zinc deficiency PMID:22685415
- RPL6B: null, homozygous diploid, competitive growth, zinc deficiency PMID:22685415
- RPL7A: null, homozygous diploid, competitive growth, zinc deficiency (increased tolerance to low zinc) PMID:22685415
- RPL9A: null, homozygous diploid, competitive growth, zinc deficiency PMID:22685415
- RPN4: null, homozygous diploid, competitive growth, zinc deficiency (increased tolerance to low zinc) PMID:22685415
- RPO41: null, homozygous diploid, competitive growth, zinc deficiency PMID:22685415
- RPP1A: null, homozygous diploid, competitive growth, zinc deficiency PMID:22685415
- RPS0A: null, homozygous diploid, competitive growth, zinc deficiency PMID:22685415
- RPS0B: null, homozygous diploid, competitive growth, zinc deficiency (increased tolerance to low zinc) PMID:22685415
- RPS10B (40S ribosomal protein eS10 RPS10B): null, homozygous diploid, competitive growth, zinc deficiency PMID:22685415
- RPS11A (40S ribosomal protein uS17 RPS11A): null, homozygous diploid, competitive growth, zinc deficiency PMID:22685415
- RPS11B: null, homozygous diploid, competitive growth, zinc deficiency PMID:22685415
- RPS14A (40S ribosomal protein uS11 RPS14A): null, homozygous diploid, competitive growth, zinc deficiency PMID:22685415
- RPS16B: null, homozygous diploid, competitive growth, zinc deficiency PMID:22685415
- RPS17A: null, homozygous diploid, competitive growth, zinc deficiency PMID:22685415
- RPS17B: null, homozygous diploid, competitive growth, zinc deficiency PMID:22685415
- RPS18A: null, homozygous diploid, competitive growth, zinc deficiency PMID:22685415
- RPS18B: null, homozygous diploid, competitive growth, zinc deficiency PMID:22685415
- RPS19A: null, homozygous diploid, competitive growth, zinc deficiency PMID:22685415
- RPS21A: null, homozygous diploid, competitive growth, zinc deficiency PMID:22685415
- RPS21B: null, homozygous diploid, competitive growth, zinc deficiency PMID:22685415
- RPS23A: null, homozygous diploid, competitive growth, zinc deficiency PMID:22685415
- RPS23B: null, homozygous diploid, competitive growth, zinc deficiency PMID:22685415
- RPS24A (40S ribosomal protein eS24 RPS24A): null, homozygous diploid, competitive growth, zinc deficiency PMID:22685415
- RPS24B: null, homozygous diploid, competitive growth, zinc deficiency PMID:22685415
- RPS28A: null, homozygous diploid, competitive growth, zinc deficiency PMID:22685415
- RPS28B: null, homozygous diploid, competitive growth, zinc deficiency PMID:22685415
- RPS29A: null, homozygous diploid, competitive growth, zinc deficiency PMID:22685415
- RPS30A: null, homozygous diploid, competitive growth, zinc deficiency PMID:22685415
- RPS30B: null, homozygous diploid, competitive growth, zinc deficiency PMID:22685415
- RPS4A: null, homozygous diploid, competitive growth, zinc deficiency PMID:22685415
- RPS4B: null, homozygous diploid, competitive growth, zinc deficiency PMID:22685415
- RPS6A: null, homozygous diploid, competitive growth, zinc deficiency PMID:22685415
- RPS6B (40S ribosomal protein eS6 RPS6B): null, homozygous diploid, competitive growth, zinc deficiency PMID:22685415
- RPS7A: null, homozygous diploid, competitive growth, zinc deficiency (increased tolerance to low zinc) PMID:22685415
- RPS7B: null, homozygous diploid, competitive growth, zinc deficiency PMID:22685415
- RQT4: null, homozygous diploid, competitive growth, zinc deficiency PMID:22685415
- RRF1 (Rrf1p): null, homozygous diploid, competitive growth, zinc deficiency PMID:22685415
- RRG1: null, homozygous diploid, competitive growth, zinc deficiency (increased tolerance to low zinc) PMID:22685415
- RRG8: null, homozygous diploid, competitive growth, zinc deficiency (increased tolerance to low zinc) PMID:22685415
- RRP6: null, homozygous diploid, competitive growth, zinc deficiency PMID:22685415
- RRP8: null, homozygous diploid, competitive growth, zinc deficiency PMID:22685415
- RSC2: null, homozygous diploid, competitive growth, zinc deficiency PMID:22685415
- RSM18: null, homozygous diploid, competitive growth, zinc deficiency (increased tolerance to low zinc) PMID:22685415
- RSM23: null, homozygous diploid, competitive growth, zinc deficiency PMID:22685415
- RSM24: null, homozygous diploid, competitive growth, zinc deficiency PMID:22685415
- RSM25: null, homozygous diploid, competitive growth, zinc deficiency PMID:22685415
- RSM27: null, homozygous diploid, competitive growth, zinc deficiency (increased tolerance to low zinc) PMID:22685415
- RTR1: null, homozygous diploid, competitive growth, zinc deficiency PMID:22685415
- SAM1: null, homozygous diploid, competitive growth, zinc deficiency PMID:22685415
- SAP185 (Sap185p): null, homozygous diploid, competitive growth, zinc deficiency PMID:22685415
- SBE22: null, homozygous diploid, competitive growth, zinc deficiency PMID:22685415
- SEC28: null, homozygous diploid, competitive growth, zinc deficiency PMID:22685415
- SEM1: null, homozygous diploid, competitive growth, zinc deficiency PMID:22685415
- SER3: null, homozygous diploid, competitive growth, zinc deficiency PMID:22685415
- SET2: null, homozygous diploid, competitive growth, zinc deficiency PMID:22685415
- SFP1: null, homozygous diploid, competitive growth, zinc deficiency PMID:22685415
- SGF11 (SAGA histone acetyltransferase complex subunit SGF11): null, homozygous diploid, competitive growth, zinc deficiency PMID:22685415
- SGF73: null, homozygous diploid, competitive growth, zinc deficiency PMID:22685415
- SHE4: null, homozygous diploid, competitive growth, zinc deficiency (increased tolerance to low zinc) PMID:22685415
- SHE9: null, homozygous diploid, competitive growth, zinc deficiency (increased tolerance to low zinc) PMID:22685415
- SKI3: null, homozygous diploid, competitive growth, zinc deficiency PMID:22685415
- SKI7 (Ski7p): null, homozygous diploid, competitive growth, zinc deficiency PMID:22685415
- SKI8: null, homozygous diploid, competitive growth, zinc deficiency PMID:22685415
- SKY1: null, homozygous diploid, competitive growth, zinc deficiency PMID:22685415
- SLM4: null, homozygous diploid, competitive growth, zinc deficiency PMID:22685415
- SLM6: null, homozygous diploid, competitive growth, zinc deficiency PMID:22685415
- SLS1: null, homozygous diploid, competitive growth, zinc deficiency PMID:22685415
- SLX8: null, homozygous diploid, competitive growth, zinc deficiency PMID:22685415
- SLX9: null, homozygous diploid, competitive growth, zinc deficiency PMID:22685415
- SND3: null, homozygous diploid, competitive growth, zinc deficiency PMID:22685415
- SNF1: null, homozygous diploid, competitive growth, zinc deficiency PMID:22685415
- SNF11: null, homozygous diploid, competitive growth, zinc deficiency PMID:22685415
- SNF8: null, homozygous diploid, competitive growth, zinc deficiency PMID:22685415
- SNL1: null, homozygous diploid, competitive growth, zinc deficiency PMID:22685415
- SNT309: null, homozygous diploid, competitive growth, zinc deficiency PMID:22685415
- SOH1: null, homozygous diploid, competitive growth, zinc deficiency PMID:22685415
- SOV1: null, homozygous diploid, competitive growth, zinc deficiency PMID:22685415
- SPE3: null, homozygous diploid, competitive growth, zinc deficiency PMID:22685415
- SRB2: null, homozygous diploid, competitive growth, zinc deficiency (increased tolerance to low zinc) PMID:22685415
- SRO9: null, homozygous diploid, competitive growth, zinc deficiency PMID:22685415
- SSE1: null, homozygous diploid, competitive growth, zinc deficiency (increased tolerance to low zinc) PMID:22685415
- SSF1 (rRNA-binding ribosome biosynthesis protein): null, homozygous diploid, competitive growth, zinc deficiency PMID:22685415
- SSK1: null, homozygous diploid, competitive growth, zinc deficiency PMID:22685415
- SSQ1: null, homozygous diploid, competitive growth, zinc deficiency PMID:22685415
- SSZ1 (ribosome-associated complex protein SSZ1): null, homozygous diploid, competitive growth, zinc deficiency (increased tolerance to low zinc) PMID:22685415
- STP1: null, homozygous diploid, competitive growth, zinc deficiency PMID:22685415
- SUR2: null, homozygous diploid, competitive growth, zinc deficiency PMID:22685415
- SUV3: null, homozygous diploid, competitive growth, zinc deficiency PMID:22685415
- SWF1: null, homozygous diploid, competitive growth, zinc deficiency PMID:22685415
- SYG1: null, homozygous diploid, competitive growth, zinc deficiency (increased tolerance to low zinc) PMID:22685415
- TAT1 (amino acid transporter TAT1): null, homozygous diploid, competitive growth, zinc deficiency PMID:22685415
- TCM62: null, homozygous diploid, competitive growth, zinc deficiency PMID:22685415
- TCO89: null, homozygous diploid, competitive growth, zinc deficiency PMID:22685415
- TDH3: null, homozygous diploid, competitive growth, zinc deficiency PMID:22685415
- TGL3: null, homozygous diploid, competitive growth, zinc deficiency PMID:22685415
- TGS1: null, homozygous diploid, competitive growth, zinc deficiency PMID:22685415
- THI6: null, homozygous diploid, competitive growth, zinc deficiency PMID:22685415
- THI7: null, homozygous diploid, competitive growth, zinc deficiency PMID:22685415
- TIF4631: null, homozygous diploid, competitive growth, zinc deficiency PMID:22685415
- TKL1: null, homozygous diploid, competitive growth, zinc deficiency PMID:22685415
- TNA1: null, homozygous diploid, competitive growth, zinc deficiency PMID:22685415
- TOM70: null, homozygous diploid, competitive growth, zinc deficiency PMID:22685415
- TOR1 (phosphatidylinositol kinase-related protein kinase TOR1): null, homozygous diploid, competitive growth, zinc deficiency PMID:22685415
- TOS1: null, homozygous diploid, competitive growth, zinc deficiency PMID:22685415
- TPK1: null, homozygous diploid, competitive growth, zinc deficiency PMID:22685415
- TPM1: null, homozygous diploid, competitive growth, zinc deficiency PMID:22685415
- TRM9: null, homozygous diploid, competitive growth, zinc deficiency PMID:22685415
- TSR3: null, homozygous diploid, competitive growth, zinc deficiency PMID:22685415
- UAF30 (Uaf30p): null, homozygous diploid, competitive growth, zinc deficiency PMID:22685415
- UBA3: null, homozygous diploid, competitive growth, zinc deficiency PMID:22685415
- UBP14: null, homozygous diploid, competitive growth, zinc deficiency PMID:22685415
- UBP8: null, homozygous diploid, competitive growth, zinc deficiency PMID:22685415
- UBR2: null, homozygous diploid, competitive growth, zinc deficiency PMID:22685415
- UBX2: null, homozygous diploid, competitive growth, zinc deficiency PMID:22685415
- URA4: null, homozygous diploid, competitive growth, zinc deficiency PMID:22685415
- URE2: null, homozygous diploid, competitive growth, zinc deficiency (increased tolerance to low zinc) PMID:22685415
- URK1: null, homozygous diploid, competitive growth, zinc deficiency (increased tolerance to low zinc) PMID:22685415
- UTR1: null, homozygous diploid, competitive growth, zinc deficiency (increased tolerance to low zinc) PMID:22685415
- VAC7: null, homozygous diploid, competitive growth, zinc deficiency PMID:22685415
- VAC8: null, homozygous diploid, competitive growth, zinc deficiency PMID:22685415
- VID28 (glucose-induced degradation complex subunit VID28): null, homozygous diploid, competitive growth, zinc deficiency (increased tolerance to low zinc) PMID:22685415
- VIP1: null, homozygous diploid, competitive growth, zinc deficiency PMID:22685415
- VMS1: null, homozygous diploid, competitive growth, zinc deficiency PMID:22685415
- VPH1: null, homozygous diploid, competitive growth, zinc deficiency PMID:22685415
- VPS21: null, homozygous diploid, competitive growth, zinc deficiency PMID:22685415
- VPS28: null, homozygous diploid, competitive growth, zinc deficiency PMID:22685415
- VPS51 (Vps51p): null, homozygous diploid, competitive growth, zinc deficiency PMID:22685415
- VPS61: null, homozygous diploid, competitive growth, zinc deficiency (increased tolerance to low zinc) PMID:22685415
- VPS9: null, homozygous diploid, competitive growth, zinc deficiency PMID:22685415
- WHI2: null, homozygous diploid, competitive growth, zinc deficiency PMID:22685415
- YAK1: null, homozygous diploid, competitive growth, zinc deficiency PMID:22685415
- YBL071C: null, homozygous diploid, competitive growth, zinc deficiency PMID:22685415
- YBR099C: null, homozygous diploid, competitive growth, zinc deficiency PMID:22685415
- YDJ1: null, homozygous diploid, competitive growth, zinc deficiency PMID:22685415
- YDL023C: null, homozygous diploid, competitive growth, zinc deficiency PMID:22685415
- YDL032W: null, homozygous diploid, competitive growth, zinc deficiency PMID:22685415
- YDL094C: null, homozygous diploid, competitive growth, zinc deficiency PMID:22685415
- YDR048C: null, homozygous diploid, competitive growth, zinc deficiency PMID:22685415
- YDR157W: null, homozygous diploid, competitive growth, zinc deficiency (increased tolerance to low zinc) PMID:22685415
- YDR269C: null, homozygous diploid, competitive growth, zinc deficiency PMID:22685415
- YEL045C: null, homozygous diploid, competitive growth, zinc deficiency PMID:22685415
- YGL034C: null, homozygous diploid, competitive growth, zinc deficiency PMID:22685415
- YGL072C: null, homozygous diploid, competitive growth, zinc deficiency PMID:22685415
- YGL088W: null, homozygous diploid, competitive growth, zinc deficiency (increased tolerance to low zinc) PMID:22685415
- YGL214W: null, homozygous diploid, competitive growth, zinc deficiency PMID:22685415
- YGR122W: null, homozygous diploid, competitive growth, zinc deficiency PMID:22685415
- YGR160W: null, homozygous diploid, competitive growth, zinc deficiency PMID:22685415
- YGR182C: null, homozygous diploid, competitive growth, zinc deficiency PMID:22685415
- YGR219W: null, homozygous diploid, competitive growth, zinc deficiency (increased tolerance to low zinc) PMID:22685415
- YGR259C: null, homozygous diploid, competitive growth, zinc deficiency PMID:22685415
- YHM2: null, homozygous diploid, competitive growth, zinc deficiency PMID:22685415
- YIA6: null, homozygous diploid, competitive growth, zinc deficiency PMID:22685415
- YIL014C-A: null, homozygous diploid, competitive growth, zinc deficiency PMID:22685415
- YIL028W: null, homozygous diploid, competitive growth, zinc deficiency PMID:22685415
- YIL060W: null, homozygous diploid, competitive growth, zinc deficiency (increased tolerance to low zinc) PMID:22685415
- YJL120W: null, homozygous diploid, competitive growth, zinc deficiency (increased tolerance to low zinc) PMID:22685415
- YJL135W: null, homozygous diploid, competitive growth, zinc deficiency PMID:22685415
- YJL150W: null, homozygous diploid, competitive growth, zinc deficiency PMID:22685415
- YKE2: null, homozygous diploid, competitive growth, zinc deficiency PMID:22685415
- YKL169C: null, homozygous diploid, competitive growth, zinc deficiency (increased tolerance to low zinc) PMID:22685415
- YLR111W: null, homozygous diploid, competitive growth, zinc deficiency PMID:22685415
- YLR177W: null, homozygous diploid, competitive growth, zinc deficiency PMID:22685415
- YLR202C: null, homozygous diploid, competitive growth, zinc deficiency PMID:22685415
- YME1: null, homozygous diploid, competitive growth, zinc deficiency (increased tolerance to low zinc) PMID:22685415
- YML094C-A: null, homozygous diploid, competitive growth, zinc deficiency (increased tolerance to low zinc) PMID:22685415
- YML122C: null, homozygous diploid, competitive growth, zinc deficiency (increased tolerance to low zinc) PMID:22685415
- YMR075C-A (uncharacterized protein): null, homozygous diploid, competitive growth, zinc deficiency PMID:22685415
- YMR099C: null, homozygous diploid, competitive growth, zinc deficiency PMID:22685415
- YNL120C: null, homozygous diploid, competitive growth, zinc deficiency PMID:22685415
- YNL184C: null, homozygous diploid, competitive growth, zinc deficiency PMID:22685415
- YNL198C: null, homozygous diploid, competitive growth, zinc deficiency PMID:22685415
- YNL226W: null, homozygous diploid, competitive growth, zinc deficiency PMID:22685415
- YNL228W: null, homozygous diploid, competitive growth, zinc deficiency PMID:22685415
- YOR309C: null, homozygous diploid, competitive growth, zinc deficiency PMID:22685415
- YOR376W: null, homozygous diploid, competitive growth, zinc deficiency PMID:22685415
- YPL062W: null, homozygous diploid, competitive growth, zinc deficiency PMID:22685415
- YPL102C: null, homozygous diploid, competitive growth, zinc deficiency PMID:22685415
- YPR099C: null, homozygous diploid, competitive growth, zinc deficiency PMID:22685415
- YPR130C: null, homozygous diploid, competitive growth, zinc deficiency PMID:22685415
- YPT6: null, homozygous diploid, competitive growth, zinc deficiency PMID:22685415
- YTA12: null, homozygous diploid, competitive growth, zinc deficiency PMID:22685415
- YVH1: null, homozygous diploid, competitive growth, zinc deficiency PMID:22685415
- ZUO1: null, homozygous diploid, competitive growth, zinc deficiency (increased tolerance to low zinc) PMID:22685415
